MIR375 (Homo sapiens): relations recorded in curated interaction databases

MIR375 interacts with AGO2 (BioGRID) [PMID 31527801]; RIGI (BioGRID) [PMID 32513696].